microRNA set: Slc6a2
Species: Rattus norvegicus
Database: miEAA, miRTarBase mature

microRNAs (1):
- rno-miR-181a-5p
